Organism: Homo sapiens
Source: Harmonizome dataset HMDB Metabolites of Enzymes
Set type: metabolite
Association: protein-metabolite associations by manual literature curation
Measurement: association by literature curation

Genes (34):
- APOA1 (apolipoprotein A1)
- APOA4 (apolipoprotein A4)
- APOA5 (apolipoprotein A5)
- APOB (apolipoprotein B)
- APOC3 (apolipoprotein C3)
- APOE (apolipoprotein E)
- CD36 (CD36 molecule (CD36 blood group))
- CEL (carboxyl ester lipase)
- CES1 (carboxylesterase 1)
- CETP (cholesteryl ester transfer protein)
- CPT1A (carnitine palmitoyltransferase 1A)
- CPT1B (carnitine palmitoyltransferase 1B)
- CPT2 (carnitine palmitoyltransferase 2)
- DGAT1 (diacylglycerol O-acyltransferase 1)
- DGAT2 (diacylglycerol O-acyltransferase 2)
- LIPA (lipase A, lysosomal acid type)
- LIPC (lipase C, hepatic type)
- LIPE (lipase E, hormone sensitive type)
- LIPF (lipase F, gastric type)
- LIPG (lipase G, endothelial type)
- LPL (lipoprotein lipase)
- MGLL (monoglyceride lipase)
- MOGAT1 (monoacylglycerol O-acyltransferase 1)
- MOGAT2 (monoacylglycerol O-acyltransferase 2)
- MOGAT3 (monoacylglycerol O-acyltransferase 3)
- MTTP (microsomal triglyceride transfer protein)
- P4HB (prolyl 4-hydroxylase subunit beta)
- PLB1 (phospholipase B1)
- PNLIP (pancreatic lipase)
- PNLIPRP1 (pancreatic lipase related protein 1)
- PNLIPRP2 (pancreatic lipase related protein 2 (gene/pseudogene))
- PNPLA3 (patatin like domain 3, 1-acylglycerol-3-phosphate O-acyltransferase)
- PNPLA4 (patatin like domain 4, phospholipase and triacylglycerol lipase)
- SLC27A1 (solute carrier family 27 member 1)

Gene set: TG(22:1(13Z)/22:5(4Z,7Z,10Z,13Z,16Z)/22:4(7Z,10Z,13Z,16Z))
Link: http://www.hmdb.ca/metabolites/HMDB51790
